Organism: Homo sapiens
Source: miEAA, NPInter mature

microRNAs (2):
- hsa-miR-187-3p
- hsa-miR-214-5p

microRNA set: TMEM74B
